Organism: Homo sapiens
Source: Harmonizome dataset GeneRIF Biological Term Annotations
Set type: biological term
Association: gene-biological term associations from literature-supported statements describing functions of genes
Measurement: association by literature curation

Genes (73):
- PDGFD (platelet derived growth factor D)
- CCL22 (C-C motif chemokine ligand 22)
- ADRB2 (adrenoceptor beta 2)
- AHSG (alpha 2-HS glycoprotein)
- NPY (neuropeptide Y)
- NGB (neuroglobin)
- HBA1 (hemoglobin subunit alpha 1)
- PRKCH (protein kinase C eta)
- VWF (von Willebrand factor)
- MME (membrane metalloendopeptidase)
- VEGFA (vascular endothelial growth factor A)
- PIK3CG (phosphatidylinositol-4,5-bisphosphate 3-kinase catalytic subunit gamma)
- CFH (complement factor H)
- PENK (proenkephalin)
- ENO2 (enolase 2)
- GFAP (glial fibrillary acidic protein)
- NAMPT (nicotinamide phosphoribosyltransferase)
- F13A1 (coagulation factor XIII A chain)
- IL1RN (interleukin 1 receptor antagonist)
- MMP19 (matrix metallopeptidase 19)
- APOE (apolipoprotein E)
- ACE (angiotensin I converting enzyme)
- HAVCR2 (hepatitis A virus cellular receptor 2)
- PLAT (plasminogen activator, tissue type)
- GDNF (glial cell derived neurotrophic factor)
- LEPQTL1 (Leptin, serum levels of)
- IL4 (interleukin 4)
- COL4A1 (collagen type IV alpha 1 chain)
- NFKB1 (nuclear factor kappa B subunit 1)
- CRP (C-reactive protein)
- CXCR2 (C-X-C motif chemokine receptor 2)
- F5 (coagulation factor V)
- NPPB (natriuretic peptide B)
- S100B (S100 calcium binding protein B)
- FGF23 (fibroblast growth factor 23)
- HCRT (hypocretin neuropeptide precursor)
- TIMP2 (TIMP metallopeptidase inhibitor 2)
- MGP (matrix Gla protein)
- ADD1 (adducin 1)
- APP (amyloid beta precursor protein)
- TGFBR2 (transforming growth factor beta receptor 2)
- ALOX5AP (arachidonate 5-lipoxygenase activating protein)
- GPT (glutamic--pyruvic transaminase)
- MMP9 (matrix metallopeptidase 9)
- MTHFR (methylenetetrahydrofolate reductase)
- RNF213 (ring finger protein 213)
- COL1A2 (collagen type I alpha 2 chain)
- HMGB1 (high mobility group box 1)
- CD34 (CD34 molecule)
- RETN (resistin)
- LDLR (low density lipoprotein receptor)
- TNF (tumor necrosis factor)
- CCR5 (C-C motif chemokine receptor 5)
- IL6 (interleukin 6)
- SERPINA3 (serpin family A member 3)
- IFNE (interferon epsilon)
- DDAH2 (DDAH family member 2, ADMA-independent)
- SNCA (synuclein alpha)
- F7 (coagulation factor VII)
- CXCR3 (C-X-C motif chemokine receptor 3)
- SAMHD1 (SAM and HD domain containing deoxynucleoside triphosphate triphosphohydrolase 1)
- COL4A2 (collagen type IV alpha 2 chain)
- SERPINE2 (serpin family E member 2)
- AVP (arginine vasopressin)
- PROM1 (prominin 1)
- TUBB1 (tubulin beta 1 class VI)
- F2 (coagulation factor II, thrombin)
- SPP1 (secreted phosphoprotein 1)
- TNFRSF11B (TNF receptor superfamily member 11b)
- F2R (coagulation factor II thrombin receptor)
- AGTR1 (angiotensin II receptor type 1)
- FAM20C (FAM20C golgi associated secretory pathway kinase)
- HIF1A (hypoxia inducible factor 1 subunit alpha)

Gene list: intracerebral
